Gene list: liposarcoma
Species: Homo sapiens
Database: Harmonizome dataset HPO Gene-Disease Associations
Description: A malignant lipomatous neoplasm that arises in fat cells in deep soft tissue retroperitoneum.. A malignant tumor derived from primitive or embryonal lipoblastic cells. It may be composed of well-differentiated fat cells or may be dedifferentiated: myxoid (LIPOSARCOMA, MYXOID), round-celled, or pleomorphic, usually in association with a rich network of capillaries. Recurrences are common and dedifferentiated liposarcomas metastasize to the lungs or serosal surfaces. (From Dorland, 27th ed; Stedman, 25th ed)|A usually painless malignant tumor that arises from adipose tissue. Microscopically, it may contain a spectrum of neoplastic adipocytes ranging from lipoblasts to pleomorphic malignant adipocytes. Representative morphologic variants include: well differentiated, dedifferentiated, pleomorphic, and myxoid/round cell liposarcoma. The metastatic potential is higher in less differentiated tumors. (Experimental Factor Ontology, EFO_0000569)
Link: http://compbio.charite.de/hpoweb/showterm?id=HP:0012034
Set type: phenotype
Association: gene-phenotype associations by mapping disease genes to disease phenotypes
Measurement: association by data aggregation

Genes (1):
DDIT3
